Organism: Gallus gallus
Source: Gene Ontology annotations
Aspect: molecular function
Evidence codes: IEA electronic annotation

Genes annotated directly (1):
- A0A8V0XPS2: enables, IEA

Further genes annotated to more specific terms (17):
THEM4 MBLAC2 DESI2 HADHA A0A8V0XVI6 ACOT8 HIBCH CLN5 ACOT6 LOC428872 ACAA2 ACOT7 ACOT9 ACOT1L ABCD2 ACOT12 ACOT11

GO term: acyl-CoA hydrolase activity
Catalysis of the reaction: an acyl-CoA + H2O = a carboxylate + CoA + H+.
Identifier: GO:0016289
Parent terms: is a thiolester hydrolase activity; is a deacylase activity
Child terms with annotated genes: acetyl-CoA hydrolase activity (2); succinyl-CoA hydrolase activity (1); choloyl-CoA hydrolase activity (1); acetoacetyl-CoA hydrolase activity (1); fatty acyl-CoA hydrolase activity (16); hydroxymethylglutaryl-CoA hydrolase activity (1)
